Organism: Homo sapiens
Source: MSigDB C2, Enrichment Map gene sets

Genes (6):
- BAAT (bile acid-CoA:amino acid N-acyltransferase)
- CNR1 (cannabinoid receptor 1)
- CNR2 (cannabinoid receptor 2)
- FAAH (fatty acid amide hydrolase)
- PLD2 (phospholipase D2)
- PLD3 (phospholipase D family member 3)

Pathway: BIOCARTA_CB1R_PATHWAY
